Organism: Mus musculus
Source: Alliance of Genome Resources curated wild-type expression
Aspect: anatomical structure

Genes expressed here (9):
- Rbp1 (retinol binding protein 1, cellular): (TS14, RNA in situ) PMID:1849812
- Myo7a (myosin VIIA): (TS15, immunohistochemistry) PMID:31918020
- Isl1 (ISL1 transcription factor, LIM/homeodomain): (TS15, immunohistochemistry) PMID:24709358; (TS15, immunohistochemistry) PMID:31918020
- Tbx1 (T-box 1): (TS14, knock-in reporter) PMID:12913075
- Fgf10 (fibroblast growth factor 10): (TS14, RNA in situ) PMID:23220102
- Neurod1 (neurogenic differentiation 1): (TS15, immunohistochemistry) PMID:24709358
- Eya1 (EYA transcriptional coactivator and phosphatase 1): (TS14, RNA in situ) PMID:16916509
- Gata3 (GATA binding protein 3): (TS14, RNA in situ) PMID:23220102
- Dlx5 (distal-less homeobox 5): (TS14, RNA in situ) PMID:10433912

Structure: otic pit epithelium
Identifier: EMAPA:16538
Parent terms: is a inner ear epithelium; part of otic pit
